SNU869
Homo sapiens, Harmonizome dataset CCLE Cell Line Gene CNV Profiles

cell line derived from biliary_tract (Cancer Cell Line Encyclopedia)

Set type: cell line
Association: gene-cell line associations by copy number variation of gene across cell lines
Measurement: copy number variation by microarray

High copy number (435):
SMYD1, PCDHA8, PCDHA5, PCDHA4, MCEE, FABP1, PCDHA1, PCDHA7, PCDHA6, MIR4780, PCDHA3, PCDHA9, KRCC1, PCDHA2, FBXO48, BCHE, PCDHA10, THNSL2, SI, OTOL1, SPTSSB, NMD3, SUZ12, MPHOSPH10, DYSF,
ZNF638, PAIP2B, SH3GL1P1, LRRC37B, LOC439994, PIK3CA, FGF12, CDK5R1, PSMD11, LRRTM3, KHDRBS2, LINC01192, GRID2, OR13C2, TEFM, MIR4733, MIR193A, MIR4725, MIR365B, RNF135, DPRXP4, ADAP2, UTP6, LINC00971, SPAG16,
ANKRD36B, ARGFXP2, JADE1, TMPRSS11E, MIR4724, RAB11FIP4, SLITRK3, OMG, EVI2B, EVI2A, OR51A2, OR52N5, OR51A4, ECEL1P2, TMEM98, SPACA3, LINC01098, APLF, COPRS, MIR632, ZNF207, RHOT1, C17orf75, RHBDL3, PLEK,
CNRIP1, PPP3R1, OR4L1, SCLT1, ASCC3, LHX1, ATAD5, NF1, SUZ12P1, LCE1E, PXDNL, LOC550113, SYT14P1, ENDOV, MIR4730, HPSE2, SGSH, SLC26A11, CRLF3, FSTL5, BAIAP2, CHMP6, BAIAP2-DT, TMPRSS11F, NPTX1,
PTEN, ALPP, UGT2A3, FASN, MAFG-AS1, MAFG, SIRT7, PYCR1, ERBB4, PCYT2, NPB, MYADML2, ASPSCR1, NOTUM, STRA13, UGT2B11, UGT2B7, EIF4A3, GAA, LOC100294362, CEP131, NDUFAF8, TEPSIN, MIR1250, MIR338,
MIR657, MIR3065, RNF213, LOC440040, DUS1L, GPS1, OR4K14, MIR2909, AATF, CARD14, C17orf78, OR5T2, GARIN6, OR5J2, OR8H2, OR8I2, BMP10, ARHGAP25, UTS2R, TEX19, PROKR1, CD7, SECTM1, LOC441666, OR4K15,
YTHDC1, MCRIP1, PPP1R27, P4HB, GCGR, ALYREF, ARHGDIA, WDR45B, NFU1, LOC100133920, SNORA36C, GFPT1, ANAPC11, DCXR, RAC3, LRRC45, ARL16, CCDC7, SLC25A10, MRPL12, HGS, MIR4739, SNRNP27, TMEM105, LINC00482,
SLC38A10, MIR4740, MIR3186, ENPP7, NARF, CYBC1, TGFA, HEXD, MXD1, ASPRV1, ACACA, OXLD1, CCDC137, TSPAN10, PDE6G, OR7E91P, CD207, ANKRD53, TEX261, CLEC4F, FIGLA, ATP6V1B1, VAX2, FOXK2, GKN2,
ZNF750, FN3KRP, FN3K, RAB40B, TBCD, MIR3126, ANTXR1, LINC00645, MYO1D, AAK1, GMCL1, CBX8, CBX2, CBX4, ACTG1, ZNF804A, OR8K5, OR8J3, OR8H3, NPLOC4, OGFOD3, GKN1, SPOP, SLC35B1, CCDC57,
DUSP14, TADA2A, DDX52, FSCN2, FAAP100, ANXA4, SNRPG, PCYOX1, TIMCC, TIA1, ADD2, MAGI2, CYLC2, CFHR1, LRRC37A3, EPHA3, SLC16A3, CSNK1D, CCDC40, PCBP1, PCBP1-AS1, QTGAL, FAM117A, HNF1B, SYNRG,
SEPTIN4, CCSER1, C2orf42, NCAM2, SOX9, RPL35A, APOH, MAP2K6, FAM20A, MIR4524A, ABCA6, MIR4524B, TBC1D16, PRKAR1A, WIPI1, MIR635, SLC16A6, ARSG, LINC01816, PRKN, LOC440461, ABCA10, MIR634, NAALADL2, LMLN,
BCYRN1, LOC729683, LIMD2, STRADA, PLEKHM1P1, TEX14, RAD51C, TACO1, ABCA9, ABCA8, PSMD12, PRR29, ICAM2, GH2, TCAM1P, GH1, CSH2, ERN1, CD79B, ANKS1B, CSH1, AXIN2, AMZ2, HELZ, OR2T11,
ABCA5, DRC9, FTSJ3, PSMC5, CCDC47, DDX42, SMARCD2, GNA13, AMZ2P1, MTRNR2L5, MAP3K3, KCNJ2-AS1, KCNJ2, LINC00673, ANKRD18DP, CACNG5, LINC00674, KCNH6, ACE, CYB561, KPNA2, NAGK, SCN4A, CSHL1, SMG8,
MIR548Y, CA4, CFHR3, MILR1, MIR5047, POLG2, MIR3064, DDX5, PPM1E, ARHGAP27P1, SNORA50C, SNORD104, KCNJ16, RGS9, PVALEF, DCAF7, DLG1, SCARNA20, MIR301A, PRR11, MIR454, PECAM1, SKA2, MIR4729, YPEL2,
GDPD1, CEP95, PCDH15, NOL11, SNORA38B, CADM2, PTRH2, LUZP2, CACNG4, LRBA, TBX2, MIR4737, RNFT1, TBC1D3P1-DHX40P1, WFDC21P, LOC653653, DHX40, CHCT1, C17orf58, BPTF, LINC00648, OR2T10, OR11H12, LINC02875, NACA2,
CACNG1, SMURF2, TEX2, TBC1D3P2, CLTC, HEATR6, PRKCA, MARCHF10, FSIP2, TANC2, OR4C45, PPM1D, TBX4, INTS2, RPS6KB1, PITPNC1, APPBP2, OR4A47, USP32, MED13, BRIP1, EFCAB3, NRXN1, MRC2, MIR4465,
OR4C11, TLK2, VMP1, CEP112, MIR21, OR4C13, METTL2A, LOC441601, LOC646813, TRIM37, OR4C12, BAHCC1, BCAS3, OR4C15, OR4A15, OR4C16, TRIM51HP, TRIM48, NUTM2A-AS1, LIN52, OR4A16, PROS1, OR4C46, TUBD1, OR4C6,
EYS, OR4A5, NME2, NME1-NME2, NME1, LOC642426, OR5D13, OR4S2, LINC02089, OR5L2

Low copy number (1436):
CFB DLGAP1 LY6G6C LY6G6E MTARC2 SNORD48 LMX1B PCSK2 LAMB4 C4B BCL2 IGFBP7-AS1 ABLIM2 EHMT2 AIF1 LY6G6D SLC35D4 NCR3 LYN B4GALNT4 RFNG RBM20 TMEM178B TTC19 UPF1
VWA7 KCNN3 LINC02393 LOC100507443 LMOD1 GMDS-DT SNORD95 TRIM52 TNFRSF21 MIR4646 SLC6A13 SLC52A3 HMGCS2 RNASE13 HSPA1B HSPA1A HSPA1L DXO RACK1 SLCO2A1 TNXB TNXA TNF WHR1 PLCG2
CST5 CLIC1 MPIG6B ASAP2 HHAT ABCG8 MIR4722 SULF2 KRT8 RREB1 APOM MAGEA11 PLA2G4E RASGEF1C SMYD4 CDON PDGFRB KANK4 CYP2B6 CYP21A1P MIR1236 SLC24A4 LST1 FUT3 DDX39B
HS3ST3B1 PABPC1L PIK3R1 LY6G5C LY6G5B ATP6V0E2-AS1 TGM3 SNHG28 KCNK17 SLC35E1 PRCD DDAH2 BMERB1 SLIT3 CSNK2B CYGB SNAI1 ANK1 B3GAT1-DT RYR2 ITIH5 SYNGR1 OVCH2 CYP27B1 ADARB2-AS1
NMS PTGS1 IL2RA BFSP1 DAAM2 GNAZ SLC44A4 GPANK1 ADAT3 SNORD84 RTN4IP1 SERPINF1 RAB20 VARS1 LY6G6F NFKBIL1 TRPV1 NEU1 EML6 SH3BGRL2 NFAM1 DPYS ADAM33 ATP6V1G2-DDX39B GPR137B
TIAM1 SNORD52 RNF166 GSX1 C4B_2 ABHD16A C4A LSM2 LINC00489 SPINK5 SMAP2 OR10V2P SNORD117 ATP11C PI16 SLC6A6 SEPTIN4 SLFN13 SRL MIR1-1HG EIF2D ABTB3 H2BW1 E2F3 VEGFD
ZBTB12 PAK3 SH3PXD2A ARHGAP8 LINC00654 CTU2 SGK1 PIR-FIGF RSPH14 SLAMF8 MYOG SLC12A8 IRAG1 SPDYC ZNF862 ATP2B2 MSH5-SAPCD1 C2 MSH5 RNF144A THSD7A LTB LTA PTK2B ATP6V1G2
SNORD96A GATA5 SCAMP4 RAB3C SLC1A3 JADE2 CYP21A2 ROPN1L SAPCD1 ZAR1 SNHG32 C6orf47 SELP PRUNE2 NELFE SKIC2 TSPAN9 FKBPL ATF6B CLYBL LOC100422737 SMAD9 FBXO40 ATP12A RAPGEF3
IL4R ATXN1 CFAP95 ZNF7 FGFRL1 IDUA SLC26A1 SLAMF1 SHC4 TPST2 BAG6 SNORA38 IRAK2 SHC2 MAS1L BACH2 CRPPA-AS1 ARL15 MDC1 NRM PPP1R18 C6orf136 DHX16 TUBB ATAT1
FLOT1 IER3 TMEM63A SFTA2 VARS2 MIR4640 DDR1 GTF2H4 MUC21 LTBP2 HLA-DOA FAM135B SLC22A23 NTF3 RPS9 IGSF9B NDE1 MYH11 CARMIL1 CUX1 MUC22 EPHX1 BRD2 AGER AGPAT1
PBX2 RNF5 EGFL8 GPSM3 PPT2-EGFL8 PPT2 LOC100507547 PRRT1 DGKQ TMEM175 C6orf15 CDSN PKD1L1 LOXL2 ST3GAL1 PXDC1 CRPPA CD59 KCNQ1 PAG1 KIRREL1 LCE3D ZDHHC14 PPFIA4 CYP2E1
CCDC3 ERCC2 LASP1 IGF2R TMEM163 SBSPON FBXO10 LAMB3 ABLIM3 HAR1A CKMT2 SLC38A1 IP6K3 MYO15B VWF CHST11 ITGB2 MAPT PSMG4 DAB2 DOCK11 LHFPL1 GUCY2GP ADORA3 ADGRA3
GRB10 EFHC2 GNA14 FNDC1 KRT4 LRP5L NAV2 MCTP2 FUT5 FSTL4 PARP1 EVC FRMPD1 TGM5 TBXAS1 NMRK1 COL18A1-AS1 GALNT17 SAP30L-AS1 NPY ABCC1 EPHB2 ANG ATP1A4 CENPBD2P
COL15A1 ITGB2-AS1 MIR3183 ACVRL1 SLC2A14 ADAMTSL1 FMN1 CKMT2-AS1 SIGLEC1 OSBPL5 CCL1 ADTRP SCARB1 NIBAN1 LINC00923 PASK HPCAL1 C14orf132 CDH4 SPOCK2 EGFLAM LYRM4 FRMD6 HAR1B RNASE4
PTPRT CFAP99 AP2M1 ERI3 PAK5 ANXA13 PEPD PPIL2 AKR1C6P TMEM38A EGF KIAA1614 CNTN3 FRMD6-AS2 OR3A4P WDR64 ABCC10 LDB2 LRRC75A TAFA5 NALF1 FARS2 SYNDIG1 MFGE8 HAPLN3
ALPG JAKMIP3 PRTFDC1 MED26 LOC284865 LINC00896 ZDHHC8 LOC388849 TRMT2A RANBP1 MIR3618 PRRC2A GSDMD NAPRT MROH6 FAM107B EYA2 ALPK2 SEMA4D MIR1306 NLRP11 POPDC1 HLA-DQA2 MYH9 TIGD5
PYCR3 SPOCK3 WFDC1 COMMD5 MAD1L1 MLYCD COL23A1 MIR877 HLA-E ABCF1 PPP1R10 GNL1 MRPS18B PRR3 SS18L1 DOCK8 HSDL1 DNAAF1 CCL13 HLA-DMB PCDH12 CACNA2D4 MTUS2 HCG27 POU5F1
TCF19 HLA-C IQGAP2 PIEZO1 CAMK1D GAS7 PROSER2 NOTCH4 MRO GPER1 GPR146 SLC7A1 ZNF366 GLB1 LRRFIP1 HLA-B EXT1 CPNE5 TMEM272 COL22A1 JARID2 SCUBE1 ARNT2 PREX1 LDLR
ABHD17A MIR4472-1 PRSS56 FGF13 GALNT10 PLEKHH1 LPP TOGARAM2 GRM6 ATG4A DPYSL2 MIR548AJ2 MCC CTDP1 ARHGEF16 CPT1B SOX5 KRTAP10-12 KLF16 CHKB-CPT1B PGCKA1 DSCAML1 FARP2 ASIC2 PROM1
SMTNL2 EMILIN2 PNMA5 GRK5 APOL3 PLPP4 PTTG1IP MARCHF4 PSAPL1 DGCR8 LMCD1 CLCN4 LINC-ROR HSBP1 EEF1D PSMB8 TAP2 PSMB8-AS1 PLA2G6 L3MBTL4 GABBR1 HLA-F UBD TRIM31 TRIM40
TRIM10 TRIM15 HLA-G TRIM26 LOC554223 HCG4 HLA-L RPP21 POLR1H PPP1R11 HLA-J PCSK6 MUCL3 KCNG4 HLA-DMA MBTPS1 DELE1 SNTG2 SCARA5 PSORS1C3 RAP1GAP2 LRIG1 ALOX5AP GRM5 LOC100506388
ADARB2 IGF1R CTNND2 GRAMD1B IL1RN MGAT5B TTC39B IPCEF1 PDIA2 ARHGDIG TMC2 BCL2L14 RFLNA LOC100288123 ATP2C2 IGFBP7 MCF2 TRPM4 KLHL29 HRC IKZF1 WWC3 F9 MIR1909 PPFIA3
KALRN ADCK1 REXO1 CMTM7 LOC389705 TNFRSF11A ZFYVE28 PRKCZ ADAM12 TTC7A TANGO2 KIRREL3 MOG ZFP57 IFITM4P SNORD32B OR2H2 LINC01015 CDYL2 RNF39 VIPR1 TRIM39-RPP21 TRIM39 RAB11FIP5 EMX1
SPR SFXN5 C2CD2 CYP26B1 KIAA1217 FOXF1 PDCD11 CALHM2 LOC146513 LINC00917 CALHM1 CCDC88C PSORS1C2 PSORS1C1 PRR5-ARHGAP8 RIN3 NAA40 COX8A LOC653486 PLEKHA6 KCNH1 PRLR STMN4 TMX3 COL18A1
H19 LOC574538 ABCG1 ENTREP2 KRT75 MIR675 LGI2 MRPL23-AS1 SEMA5B PAX5 PKD1L2 SMOC2 LRFN2 VIPR2 RGS10 ZNF664-RFLNA ZC3H3 FAM234A RGS11 SDC1 PTPRN2 LBX2 PCGF1 TLX2 LBX2-AS1
DGUOK WBP1 AUP1 MTHFD2 DQX1 MOGS TTC31 LOXL3 TET3 CCDC142 MRPL53 DOK1 HTRA2 DCTN1 DCTN1-AS1 MOB1A BOLA3-DT INO80B-WBP1 INO80B C2orf81 WDR54 RTKN CCT7 SMYD5 NOTO
PRADC1 FBXO41 STAMBP C2orf78 DUSP11 ACTG2 TPRKB NAT8B CDH13 HLA-F-AS1 STK32B HCG18 HCG17 CHLSN LOC100129917 FENDRR CAPSL RAD1 IL7R DNAJC21 BRIX1 CLCNKB FRMD4A MIR3147 SHB
XKR6 CFAP418-AS1 CARD11 LDB3 PDE8B ATP8B3 SCN5A TLR8-AS1 PNMA3 TLR8 BDKRB1 PTCHD1-AS SCML4 NAT8 SVIL HLA-DOB KIFC1 ZBTB9 OSGIN1 MIR5000 SLC4A5 HK2 BOLA3 M1AP SEMA4F
EGR4 ALMS1 NECAB2 SLC14A2 SV2C SMYD3 HCG9 MYL5 SLC49A3 ATP5ME GSG1L MACROD1 RANBP3L SKP2 MIR580 LMBRD2 PCGF3 TTC23L AGXT2 PSMB9 EIPR1 AXIN1 RGS6 SLC6A12 PRKAG2
EGFLAM-AS4 DIP2A ADAMTS14 DAXX ZBTB22 TAPBP PHF1 CUTA MIR5004 BAK1 LINC00336 GGNBP1 UQCC2 B3GALT4 RPS18 C5orf15 NHLRC4 PIGQ EVA1A ZNF623 PREP PRR35 PVT1 POLR1HASP WDR46
PFDN6 RGL2 NADK2 MIR219A1 HSD17B8 HCG25 VPS52 SLC39A7 RING1 HLA-DPA1 COL11A2 RXRB UGT3A2 GRIK4 MIR3976HG CDH23 XYLT1 GRIK1-AS2 LINC00112 KCNMA1 ARHGAP6 GMDS CTBP2 PDE6B MOCS1
MIR5587 LINC00235 MIR3176 CAPN15 SYNGAP1 ITPR3 VDAC1 PIGG PPP2R2C EXOC6B EIF4E1B TAP1 KDM4C KCNQ5 UBASH3B CAMTA1 UGT3A1 IRF8 MAP2K3 HCG22 NEDD4L SYTL5 TAF1C GAK SPEF2
GFUS MIR378D1 RAB11FIP3 RP1L1 HK3 AMACR RXFP3 C1QTNF3 GRIK1 MGAT5 TSPEAR MAMLD1 JAKMIP1 ALMS1P1 POLE4 RAB40C SLC38A8 HLA-DQB2 KLHL36 TARS1 TTC33 PTGER4 RPL37 LOC100506548 SNORD72
MIR4279 C5orf22 MTMR12 LOC153684 ANXA2R LOC100132356 PACRG PAIP1 TSPAN17 GOLPH3 RPS6KA2 MIR3650 LIFR WFS1 PLGRKT LOC100294145 KCNK5 SAYSD1 OTUB1 HSPB7 CLCNKA HMGCS1 CCL28 TMEM267 NIM1K
C5orf34 LOC285484 PRDM16 GLO1 UNC5A MROH2B SELENOP LOC340113 SUB1 LOC648987 NNT MIR103B2 MIR103A2 PANK2 CRMP1 HLA-DPB1 LOC100131047 SNX29 CPLX1 DROSHA SMIM31 CCDC152 GDNF MEAK7 COTL1
NPR3 HLA-A PRKAA1 ZFR ZBTB35 LOC400558 SLC22A31 CDH15 RNF8 PIM1 CCDC167 SPATA2L CMTR1 ZNF276 VPS9D1-AS1 SPATA33 VPS9D1 CHMP1A CDK10 DPEP1 MRPS30 SPEF1 CENPB CCHCR1 RPH3AL
RIMOC1 FBXO4 RICTOR ITPRIP GHR ADGRD1 CACNA1C MDGA1 LINC00304 CARD6 RNF24 CDC25B AP5S1 TMEM217 TBC1D22B SNORD68 ADISSP FANCA ZFAND3 OSMR HLA-DPB2 IQSEC1 ACSF3 CTNNA3 NUP155
DCANP1 TIFAB OXCT1 MACROH2A1 LINC02900 GALNT18 CXCL14 HLA-DRA SMAD5-AS1 LOC389332 VTRNA2-1 SMAD5 FGF10 ABR FHIT ZNF778 GRID1 SORCS2 HSPA12B SPG7 CDT1 APRT MB21D2 GLP1R PCDH9
TSBP1 LOC646719 PITX1 C1QTNF3-AMACR CAMLG SEC24A SLC25A48 IL9 LECT2 FYB1 BTNL2 C5orf24 DDX46 USP10 TGFBI PPIL1 DNAH8 KCNK16 CPNE7 MIR4462 PABPN1L TRAPPC2L MTCH1 SAR1B NEUROG1
CLPSL2 DEF6 ZNF76 FANCE RPL10A CNTNAP2 CATSPER3 PLCXD3 MIR4461 TXNDC15 PCBD2 LOC340074 NSFL1C SIRPB2 HCG23 CDH6 CPLANE1 C6orf89 LOC100287036 SPIRE2 TUBB3 MC1R CENPBD1P TCF25 DEF8
GCFC2 MIR4720 FGD2 PRDM7 WDR70 LHFPL5 SRPK1 MIR5690 ARMC12 TEAD3 SCUBE3 CH25H LINC00662 FAM20C FAM149A SLC45A2 MYOM2 C9 RBFOX3 MIR1275 LSP1P3 SMIM29 HMGA1 RPS10 NUDT3
RPS10-NUDT3 SPDEF BASP1-AS1 PACSIN1 XTBD1 LEMD2 MLN LINC01016 TRPC7 CST2 MCCD1 HCN1 AFG3L1P KIF6 PLEKHF1 POP4 C19orf12 TMEM86B CST4 CST9 CST3 CLPS NECTIN1 SNRPC PPP6R1
TCP11 HSPBP1 BRSK1 CLPSL1 TULP1 PPARD LOC100505835 MAPK13 BASP1 FBXL21P LILRB5 FAM167A ZNF784 BRPF3 MICB UBE2B MIR3661 TCF7 SKP1 PRDM9 CST1 NIPBL GAN ADAD2 MAPT-IT1
C6 URAHP GAS8-AS1 DRC4 ILRUN LINC00906 PTPRH ZNF536 UQCRFS1 UPK1A UPK1A-AS1 ETV2 ZBTB32 COX6B1 TMEM147 LOC100506469 GAPDHS ATP4A HAUS5 RBM42 PROSER3 LIN37 ARHGAP33 PRODH2 HSPB6
U2AF1L4 PSENEN IGFLR1 TAF11 SSC5D SBK2 SBK3 ZNF628 NAT14 PDYN SLC26A8 SHISA7 ISOC2 MAPK14 ZNF865 ZNF524 BLTP3A ZNF579 FIZ1 TMEM150B IL11 KMT5C COX6B2 GARIN5B TMEM190
CDKL3 LILRB1 LILRA2 LILRA1 LILRP2 PURPL LOC401177 NCR1 BCO1 LAIR2 KIR3DX1 LAIR1 CCDC106 ZNF581 ZNF580 EPN1 LILRA4 CDC42EP5 LENG9 TTYH1 LENG8 PDZD2 FARP1 CNTN6 ETV7
UBE2S DDX12P BNIP5 DOK6 EPS8L1 URI1 DNAAF3 PPP1R12C SYT5 PTPRD FFAR2 LRFN3 POLR2I WDR62 WDR87 LOC644554 NPHS1 HCST TYROBP KMT2B RPL28 TMEM238 LILRB2 MIR4752 ZNF781
ZFP30 ZNF607 ZNF540 ZNF571-AS1 ZNF571 ZNF573 ZNF569 IQSEC3 HAMP USF2 LOC340107 LSR FCAR CST9L VSTM2B CDKN1A GALNS RAB44 PMCHL1 U2AF2 TBCB COX7A1 SRSF3 NLRP9 ZNF565
ZNF146 CDH9 PPP2CA FLJ36777 GRPEL1 TADA2B LOC100129931 CFAP184 MRFAP1L1 BLOC1S4 LOC93622 S100P MRFAP1 KIAA0232 MIR4454 PXT1 GRM4 SBSN RPL13 KRTDAP DMKN CBFA2T3 TNNI3 STK38 THAP8
CLIP3 ALKBH6 SDHAF1 NFKBID APLP1 KIRREL2 LOC100128682 ANKS1A STK35 LOC100289473 SIRPA IFNL1 IFNL2 LILRB4 PTPRG ZNF793 ZNF570 ZNF527 ACP7 DBNDD1 DPF1 FAM187B NLRP7 MIR3925 LILRA5
CAPNS1 OR51B5 TSLIG3C SPRED3 RASGRP4 GGN PSMD8 KIR2DL3 MAN2B2 SPPL2C PPP1R14A SPINT2 HPN FXYD3 ZNF792 SCN1B FXYD7 FXYD1 LGI4 GRAMD1A MIR4798 HPN-AS1 SYNE4 SYCN NCCRP1
GMFG LRFN1 ZNF875 IFNL3 LOC284412 MIR5196 CAPN12 C7 MRPS12 SARS2 FBXO17 FBXO27 SLC7A10 CEBPA CEBPA-DT LGALS7B CEBPG TBC1D14 KCNK6 YIF1B C19orf33 CATSPERG LRP3 LOC644189 HOMER3
DDX49 ZNF546 PSMC4 COPE MAPT-AS1 ZNF780A DYRK1B ZNF780B FXYD5 LARGE1 TNNT1 MIR4530 ZFP36 MED29 PAF1 PAK4 SAMD4B LEUTX GP6 SERTAD1 SERTAD3 SUPT5H DLL3 TIMM50 PLEKHG2
RPS16 MIR641 LINC00904 LGALS14 CD22 CLC PNPLA1 NFKBIB CCER2 HNRNPL ECH1 RINL SIRT2 LGALS4 EIF3K ADAMTS12 GPATCH1 RHPN2 FAAP24 SLC8A1-AS1 LOC400685 ZNF599 SCGB1B2P SCGB2B2 WTIP
ZNF181 ZNF302 FBL ZNF30 CERS1 GDF1 BTBD9 KCTD15 HIPK4 PRX PLD3 LGALS16 LGALS17A EID2B LOC100129935 EID2 SELENOV LGALS13 ZNF850 CCNP TTC9B SUGP2 FFAR1 ZNF383 ACTN4
TDRD12 NUDT19 SLC7A9 MAP4K1 LGALS7 RGS9BP NR2C2AP RFXANK PDCD5 HAPLN4 NCAN TM6SF2 TMEM161A PDCD2L GARRE1 UBA2 GPI SCGB2B3P MAVS LOC400684 ZNF507 DPY19L3 MEF2B NLRP4 C19orf47
BLVRB ZNF567 ZNF790 AKT2 MAP3K10 SHKBP1 LOC728752 ZNF566 LINC03103 ZNF529 ZNF382 ZNF260 ANKRD27 ZFP82 BORCS8 BORCS8-MEF2B ARMC6 NLRP13 TSHZ3 ZNF790-AS1 IL1RAPL1 MIR4274 SLC35D2 ZNF585B ZNF585A
NDUFA13 YJEFN3 CILP2 TSSK6 RYR1 AJAP1 ZNF420 MIR378C SUGP1 SLC25A42 HELZ2
